# endoplasmic reticulum tubular network formation

Organism: Canis lupus familiaris
Source: Gene Ontology annotations
Aspect: biological process
Evidence codes: IBA biological aspect of ancestor; IEA electronic annotation

The aggregation, arrangement and bonding together of a set of components to form the endoplasmic reticulum (ER) tubular network. The ER tubular network is the ER part that comprises the membranes with high curvature in cross-section.

Genes annotated directly (3):
- A0A8I3MU88: involved in, IEA
- ARL6IP1 (ARL6 interacting reticulophagy regulator 1): involved in, IBA
- ZFYVE27 (zinc finger FYVE-type containing 27): involved in, IEA

Genes annotated directly: involved in, IBA; IEA (4):
- RTN3 (reticulon 3)
- RTN1 (reticulon 1)
- RTN2 (reticulon 2)
- RTN4 (reticulon 4)

Identifier: GO:0071787
Synonyms: endoplasmic reticulum tubular network assembly; ER tubular network assembly; ER tubular network formation
Parent terms: is a cellular component assembly; is a endoplasmic reticulum tubular network organization
